Organism: Homo sapiens
Source: Harmonizome dataset Kinase Library Serine Threonine Kinome Atlas
Set type: kinase
Association: substrate-kinase associations from high-thorughput phosphoproteomics data
Measurement: protein phosphorylation by PSPA

Genes (100):
- WIZ (WIZ zinc finger)
- PITPNM3 (PITPNM family member 3)
- JUND (JunD proto-oncogene, AP-1 transcription factor subunit)
- CHAMP1 (chromosome alignment maintaining phosphoprotein 1)
- AKAP13 (A-kinase anchoring protein 13)
- ARHGEF5 (Rho guanine nucleotide exchange factor 5)
- RCOR3 (REST corepressor 3)
- GJA1 (gap junction protein alpha 1)
- ERBB2 (erb-b2 receptor tyrosine kinase 2)
- PLEKHO2 (pleckstrin homology domain containing O2)
- ZZZ3 (zinc finger ZZ-type containing 3)
- NCF1 (neutrophil cytosolic factor 1)
- ZBTB40 (zinc finger and BTB domain containing 40)
- OSBPL5 (oxysterol binding protein like 5)
- RRP12 (ribosomal RNA processing 12 homolog)
- CSNK1D (casein kinase 1 delta)
- KIAA0930 (KIAA0930)
- WRNIP1 (WRN helicase interacting protein 1)
- ARHGEF17 (Rho guanine nucleotide exchange factor 17)
- SPINDOC (spindlin interactor and repressor of chromatin binding)
- EP300 (EP300 lysine acetyltransferase)
- MED14 (mediator complex subunit 14)
- KMT2C (lysine methyltransferase 2C)
- PML (PML nuclear body scaffold)
- TRIO (trio Rho guanine nucleotide exchange factor)
- MLLT6 (MLLT6, PHD finger containing)
- SH2B3 (SH2B adaptor protein 3)
- BBX (BBX high mobility group box domain containing)
- PACSIN3 (protein kinase C and casein kinase substrate in neurons 3)
- POP1 (POP1 ribonuclease P/MRP subunit)
- DMAC1 (distal membrane arm assembly component 1)
- WDR62 (WD repeat domain 62)
- ADRB1 (adrenoceptor beta 1)
- DUSP8 (dual specificity phosphatase 8)
- DUSP4 (dual specificity phosphatase 4)
- KIF13B (kinesin family member 13B)
- GLI3 (GLI family zinc finger 3)
- TCF20 (transcription factor 20)
- NAV1 (neuron navigator 1)
- TFPT (TCF3 fusion partner)
- FNTA (farnesyltransferase, CAAX box, subunit alpha)
- MAZ (MYC associated zinc finger protein)
- FCER2 (Fc epsilon receptor II)
- ARHGAP5 (Rho GTPase activating protein 5)
- POLR2A (RNA polymerase II subunit A)
- POLR2B (RNA polymerase II subunit B)
- CTU1 (cytosolic thiouridylase subunit 1)
- PRKCH (protein kinase C eta)
- YJU2 (YJU2 splicing factor homolog)
- RALGAPB (Ral GTPase activating protein non-catalytic subunit beta)
- JPT1 (Jupiter microtubule associated homolog 1)
- GPKOW (G-patch domain and KOW motifs)
- TRIM56 (tripartite motif containing 56)
- UTP14A (UTP14A small subunit processome component)
- POLR3D (RNA polymerase III subunit D)
- KLF2 (KLF transcription factor 2)
- ZFPM1 (zinc finger protein, FOG family member 1)
- RHOT2 (ras homolog family member T2)
- CNOT12 (CCR4-NOT transcription complex subunit 12)
- MYBBP1A (MYB binding protein 1a)
- SRRM1 (serine and arginine repetitive matrix 1)
- ISL1 (ISL LIM homeobox 1)
- PHLPP1 (PH domain and leucine rich repeat protein phosphatase 1)
- MAPT (microtubule associated protein tau)
- MAP1A (microtubule associated protein 1A)
- ZW10 (zw10 kinetochore protein)
- ABLIM2 (actin binding LIM protein family member 2)
- TMUB1 (transmembrane and ubiquitin like domain containing 1)
- ZFHX3 (zinc finger homeobox 3)
- YBX3 (Y-box binding protein 3)
- YBX2 (Y-box binding protein 2)
- GARRE1 (granule associated Rac and RHOG effector 1)
- MAP2 (microtubule associated protein 2)
- TEAD4 (TEA domain transcription factor 4)
- ARHGAP27 (Rho GTPase activating protein 27)
- CAVIN3 (caveolae associated protein 3)
- EGLN1 (egl-9 family hypoxia inducible factor 1)
- SETD1B (SET domain containing 1B, histone lysine methyltransferase)
- DCAF10 (DDB1 and CUL4 associated factor 10)
- SMTN (smoothelin)
- PDE8A (phosphodiesterase 8A)
- SMC4 (structural maintenance of chromosomes 4)
- NR2F1 (nuclear receptor subfamily 2 group F member 1)
- DEAF1 (DEAF1 transcription factor)
- TP53 (tumor protein p53)
- SSH3 (slingshot protein phosphatase 3)
- CDC20 (cell division cycle 20)
- SMG8 (SMG8 nonsense mediated mRNA decay factor)
- ZNF318 (zinc finger protein 318)
- HVCN1 (hydrogen voltage gated channel 1)
- REV3L (REV3 like, DNA directed polymerase zeta catalytic subunit)
- CCDC88B (coiled-coil and HOOK domain protein 88B)
- MAGEA11 (MAGE family member A11)
- KPNA2 (karyopherin subunit alpha 2)
- PRUNE1 (prune exopolyphosphatase 1)
- ARFGEF1 (ARF guanine nucleotide exchange factor 1)
- TRIM28 (tripartite motif containing 28)
- ZNF385A (zinc finger protein 385A)
- DAZAP1 (DAZ associated protein 1)
- CENPV (centromere protein V)

Gene set: JNK3
mitogen-activated protein kinase 10. The protein encoded by this gene is a member of the MAP kinase family. MAP kinases act as an integration point for multiple biochemical signals, and are involved in a wide variety of cellular processes such as proliferation, differentiation, transcription regulation and development. This protein is a neuronal-specific form of c-Jun N-terminal kinases (JNKs). Through its phosphorylation and nuclear localization, this kinase plays regulatory roles in the signaling pathways during neuronal apoptosis. Beta-arrestin 2, a receptor-regulated MAP kinase scaffold protein, is found to interact with, and stimulate the phosphorylation of this kinase by MAP kinase kinase 4 (MKK4). Cyclin-dependent kianse 5 can phosphorylate, and inhibit the activity of this kinase, which may be important in preventing neuronal apoptosis. Four alternatively spliced transcript variants encoding distinct isoforms have been reported. [provided by RefSeq, Jul 2008] (NCBI Entrez Gene Database, 5602)
